Organism: Homo sapiens
Source: Harmonizome dataset ENCODE Transcription Factor Binding Site Profiles
Set type: transcription factor binding site profile
Association: gene-transcription factor binding site profile associations by binding of transcription factor near transcription start site of gene in cell line
Measurement: transcription factor DNA-binding by ChIP-seq

Genes (690):
ALK, HRH3, GLRA1, C19orf48P, MIR133B, TMEM131L, OR1I1, CPLX3, CTNNA2, MT1DP, HMGN2, CHGB, ENOX1, ANKRD37, GPN2, HAUS7, PCSK1, DRD2, NAT9, HNRNPA3, CAMKV, WDR89, TMEM179, CTXN2, CLVS1,
HCFC1, SLITRK1, TMEM229A, SFN, CALCOCO2, CEP15, GPR158, CRTC1, NOA1, RNF19B, SEPHS1, DPH2, GAREM2, SPAG9, DRD3, COL5A2, CAPZA1, TRMT61A, PHYHIPL, KCNC1, CHRNB2, AP3B2, EFCAB7, FGF18, PMAIP1,
CITED2, RPL7, ROBO3, KRR1, TMED2, SLC35G2, ZNF326, NPAS4, H4C13, TNR, HADHB, SLC6A5, SLC8A2, TBL1XR1, BTF3, ASIC1, GABRA1, GRM1, ABCC8, LHX3, COL5A3, H3C11, ZDHHC6, SSTR5, HCN3,
OR1E2, ARVCF, NIM1K, GLRA3, VTRNA1-2, DUT, ACD, ACVR1, GABARAPL2, GRM2, EIF4E2, EDN1, ZC3H6, RNF44, IL17F, CEMIP, SLC38A2, KCNH8, IFIT1B, LGALS8-AS1, CPNE9, VTRNA1-1, GNAO1, RARS1, TSEN54,
ZNF79, IPO13, DDX1, FAM234B, DIRAS1, DNMT3A, SST, FERD3L, PEX5L, ZBTB5, LOC283856, NMNAT2, ELOVL2, C2CD4C, ANKRD34C, DPP10, SLC35F1, DAPK3, CRH, SYNDIG1L, SYNJ1, UNC80, SCD, MIR1224, PTPRN,
MOSMO, CNGA3, ZNF655, ERVK13-1, OTOP3, ACTL6B, NAT14, MCU, OGDHL, GNPAT, PTPN18, CFAP299, H2AC6, MIR212, PHLDA1, RIMKLA, PRUNE2, DDX5, SLC68A1, RIMS2, OSTM1, H4C2, ANKHD1-EIF4EBP3, ZBTB10, CABP1,
MIR184, CA10, KRT86, FKBP10, TMEM198, PPME1, SERPINA3, MIR3649, MAPK7, GOT1, FBLL1, SLC17A6, ANK1, H2BC17, FAM78B, CDC42EP2, NEUROD4, HCN1, POU4F2, NUDT3, CHPF, MIR7-3HG, RGS7, CMAS, NIF3L1,
HS3ST2, MANEAL, SRRM4, MIR516B2, GPR6, CDH22, MIR1257, GABBR2, ANXA5, CELF4, GJD2, SLC39A3, VSTM2L, VIP, PIGH, TRIM67, C19orf73, TMEM121B, OAS3, MRPS10, COL11A1, SLC26A4, BEX2, EIF4A2, NPDC1,
NRSN1, PARD6A, ZSWIM8, TTC17, TSPOAP1, LHFPL4, MIR526A2, NFE2L2, HHATL, WDR20, VGF, THEM6, PHF21B, PLEKHH3, APLN, TRIM4, ECSIT, SYN1, TKT, SF1, BMF, HNF1A, STMN2, RCC1, SNORD50B,
MRPL35, GPS2, ANKHD1, H2AC8, DISP3, CHCHD4, LOC730101, SLC7A14, XKR4, SYP, TMTC1, RAB41, PHF14, MICU1, NSG2, PTPRN2, RESP18, AGO1, TRIQK, XKR7, APBB1, SCG2, PRG3, LRRC24, PHACTR4,
HPCA, MEFV, LPGAT1, EIF5A, PPM1L, H2BC5, RBM45, TMEM196, STXBP5L, ZSCAN4, HFM1, AGPAT5, CELSR3, ST8SIA3, HDAC3, NRXN1, GRIN2A, DDX25, FAM24A, POU3F1, LAMP5, OR2Z1, KCNMA1, P2RX5, RAB37,
FGD2, SNRNP27, PRLHR, GRID1, LHX1, PSD, LIPA, CASD1, MARCHF4, GABRD, PPIL3, OSER1, MIR1253, FSTL5, ABHD5, COQ6, ELAVL3, H1-5, MIR21, CNOT11, ADCYAP1, PTPRT, SNHG5, LBX2, MIR132,
STMN3, UBE2D1, EFNB1, GUCY1A2, PDE2A, SNTG1, SLC35F4, CLASP1, CPLX2, CRYBA2, SERPINC1, ONECUT2, BRINP1, SYT4, KCNK3, COPZ1, BDNF, VWC2L, RTN2, LRP6, PLEKHF1, POLR2A, PNMA2, DKK1, C2CD4A,
DNER, KRT33A, CENPB, CDK5R1, RAMP2, HNRNPH3, GOLGA7B, VEZF1, NEFH, GHSR, EPHA10, GPRIN1, HES3, HTR5A, B9D1, INA, MIR124-3, H2BC8, SEC11C, CBLN1, CPLX1, HPCAL4, FOXN4, ABLIM2, BSX,
MEX3B, TAOK1, PTPRR, TMEM145, NYAP2, CYP2B6, MPHOSPH10, RDH10, TMEM181, RABGAP1, GLRA2, NENF, RNF213, H2AC4, CEP95, OS9, H4C4, WDR17, FBXL16, SYT14, RNU4ATAC, ANKRD13B, WDR74, CHGA, LAMB3,
BRSK2, KRT10, TM4SF1, IL10RB, GALNT9, SCAP, RAB11FIP4, MTCL3, SAP30, TNNI3, LRIT2, SARM1, KLHL7, NR6A1, TAF5, CARMIL3, BEX1, LOC100288181, SERPINA10, UNC13A, RFPL4B, GRM4, TIGD1, TAOK3, SLC38A12,
BICDL1, GRIA2, DSTN, CACNA1B, CACNG4, CYB5R4, SNAP25, TMA16, ACAN, KCNS2, RXFP3, DKK3, EPAS1, SNHG3, ACSL6, TRIM9, TUT1, NPPB, ANKS3, DBX1, RUNDC3A, LGR5, SLC35B1, MAPK11, ABCB6,
ZNF10, NDUFA5, TTC9B, ABHD2, GRIN1, SNORD50A, RRP15, NCDN, H1-4, TBC1D30, PPFIA3, TEDC2, NOL3, CELF3, KCNH4, RELL2, H2BC3, TMEM268, MYO1A, TRPC7, FIGN, RFX4, CYP27C1, MAPK8IP1, GSX1,
FSTL4, DPYSL2, PAQR4, TIGD3, FGF12, SEZ6L, PLBD2, RPS15, MALAT1, GDAP1L1, EML2, VTI1A, EXOSC3, CREG2, GNG4, GPR35, S100A10, RNU11, PAXBP1-AS1, KIAA0319L, MAPK8IP2, VTRNA1-3, CACNG3, NABP2, QSOX2,
ATP6V0A1, MIR4523, SCG3, ITGB3BP, ST7L, DPYSL4, PAX5, GTF3C3, PRMT8, PUS3, PDE6D, ERH, MRPL48, OR1E1, MCEE, SCRT2, SCN2A, MARCHF11, CST6, SYT5, ZNF688, KCNK12, POLR2L, SYT13, NTSR2,
PADI4, SNORD2, SDSL, PPM1E, CARTPT, TSPAN4, ZNF197, GEMIN8P4, FBXL15, YIF1A, MIR124-2, DYNLL2, RIC3, C3orf80, GMPPA, L1CAM, CADPS, PCDH8, AKAIN1, ZSWIM5, VSTM2A, NLRP6, LHFPL5, DISP2, TMEM151B,
CELF6, GABRG2, H3C3, NPC1, HES1, C2CD3, ZNF768, RGS17, LOC200726, ATP6V1B2, RSRC2, P2RX5-TAX1BP3, SEC14L5, MIR7-3, SCGN, PODXL2, SCRT1, ELOB, GRIN3A, EPC2, NELFB, NMS, RASL11A, CRIP2, SUV39H2,
IKBKG, SEZ6L2, ASPHD1, CNTN2, CLEC10A, ZNF282, DDX6, RNF13, HCN2, RASSF5, PCSK1N, CLDN4, SCHIP1, CNTNAP5, PLA2G4C, CALB1, OR10A4, SLC36A4, CASKIN2, BCDIN3D, LINC00273, TPH2, GPR78, NPPA, SNX1,
UNC45A, NTPCR, DNAAF8, LRP11, CWF19L2, TMEM43, ZBTB4, PPARGC1A, LINC00485, QSER1, DIABLO, SKOR1, KCNB1, PENK, OPRM1, PRSS45P, CAMK2N2, SMPD3, BSN, MADD, INSM2, GDAP1, H2BC4, SYT6, RPS6KA6,
CACNG2, POU4F3, LIPG, JAK1, TTLL11, HBA2, GNAO1-AS1, MMP24, LETMD1, HDAC6, PSMB7, SNRPB, NEFM, MATCAP1, KCNC2, SLC39A9, OPTC, SLC25A13, KCNH6, SVOP, SCAMP5, GPRC5A, MIR1282, CHAT, INHBB,
SCN1A, SNORD88A, FSAF1, RIPOR3, PCLO, TMEM187, KMT2A, DENND1A, UCN, HTR1A, QTRT1, KLHL35, ZNF579, H4C16, GAD2, VSIG10L, SEZ6, SPINT3, SNORD88B, POLR2B, RAB39A, TIMM44, GJA10, PCDHGA4, NRIP1,
NALF2, VSX1, OLFM3, CATSPERZ, H2AC17, BARHL1, HSP90AA1, NDUFAF1, DDX39B, SCN3B, RGL4, PCSK2, CRMP1, CYP26A1, NMBR, HADHA, SLC9A1, H4C3, SRRM3, H2AX, REST, TFRC, CNRIP1, BEGAIN, RPH3A,
LOC729911, FAM161B, H3C2, AMER3, CNTNAP2, KNTC1, BPIFA4P, PBLD, RAB3C, CPNE4, NXPH1, WDR11, SPIRE2, WASF2, BSN-DT

Gene set: REST_Panc1_hg19_6
